Organism: Homo sapiens
Source: Rat Genome Database disease ontology annotations
Evidence codes: ISS sequence or structural similarity

Genes annotated directly (1):
- PDGFRB (platelet derived growth factor receptor beta): ISS from MouseDO

Disease: severe nonproliferative diabetic retinopathy
Identifier: DOID:8946
Synonyms: high risk non proliferative diabetic retinopathy; severe NPDR
Parent terms: is a background diabetic retinopathy
